GO term: response to metal ion
Species: Escherichia coli K-12
Database: Gene Ontology annotations
Description: Any process that results in a change in state or activity of a cell or an organism (in terms of movement, secretion, enzyme production, gene expression, etc.) as a result of a metal ion stimulus.
Identifier: GO:0010038
Synonyms: response to metal
Parent terms: is a response to chemical
Child terms with annotated genes: response to iron ion (11); response to manganese ion (1); response to zinc ion (6); response to nickel cation (4); response to cesium ion (1); response to lithium ion (1); response to silver ion (6); response to lead ion (2); response to cobalt ion (2); response to magnesium ion (5); response to potassium ion (3); response to cadmium ion (7); response to copper ion (21); response to mercury ion (2); cellular response to metal ion (22); stress response to metal ion (15)
Aspect: biological process
Evidence codes: IDA direct assay; IEA electronic annotation; IMP mutant phenotype

Genes annotated directly (3):
- cutA (copper binding protein CutA): involved in, IEA
- evgS (sensor histidine kinase EvgS): acts upstream of or within, IDA PMID:24957621
- qseB (DNA-binding transcriptional activator QseB): acts upstream of or within, IMP PMID:12897016

Further genes annotated to more specific terms (61):
arnE djlC cueO dsbC CopA(Z) nikR copA rcnA arnF sodA rcnB argT yfgG fepC kup cusB ydeI msrB dnaK nfeF cusF mgtL arnT nlpE glpF
hprS ychH cusR gshA basS nhaB cusA fecB zntA borD fecE nadR zinT mgtA ftnA tig znuC bhsA ybaT kbp kdpD ygiW cusC ibpB dsbD
zraS mscK mgrB pgpA fhuC cusS basR mntS comR arnD yobA
